Organism: Homo sapiens
Source: Rat Genome Database disease ontology annotations
Evidence codes: IAGP association of genotype and phenotype

Genes annotated directly (3):
- AFF2 (ALF transcription elongation factor 2): IAGP from ClinVar
- ASXL3 (ASXL transcriptional regulator 3): IAGP from ClinVar
- CACNA1A (calcium voltage-gated channel subunit alpha1 A): IAGP from ClinVar PMID:17576681

Disease: Broca Aphasia
An aphasia characterized by impairment of expressive LANGUAGE (speech, writing, signs) and relative preservation of receptive language abilities (i.e., comprehension). This condition is caused by lesions of the motor association cortex in the FRONTAL LOBE (BROCA AREA and adjacent cortical and white matter regions).
Identifier: DOID:9007738
Synonyms: Agrammatic Broca's Aphasia; Agrammatic Broca's Aphasias; Agrammatic Broca Aphasia; Agrammatic Broca Aphasias; Agrammatic Brocas Aphasia; Agrammatism
Parent terms: is a aphasia
